# vasculogenesis involved in coronary vascular morphogenesis

Organism: Gallus gallus
Source: Gene Ontology annotations
Aspect: biological process
Evidence codes: IEA electronic annotation

The differentiation of endothelial cells from progenitor cells that contributes to blood vessel development in the heart, and the de novo formation of blood vessels and tubes.

Genes annotated directly (2):
- SPRED1 (sprouty related EVH1 domain containing 1): involved in, IEA
- NOTCH1 (notch 1): involved in, IEA

Identifier: GO:0060979
Synonyms: coronary vasculogenesis; vasculogenesis involved in coronary blood vessel morphogenesis
Parent terms: is a vasculogenesis; part of coronary vasculature morphogenesis
